Cell type: medullary thymic epithelial cell type 1, thymus
Species: Homo sapiens
Database: Human Reference Atlas ASCT+B tables
Located in: thymus epithelium
Organ: thymus
References: https://doi.org/10.1126/science.aay3224; https://doi.org/10.1038/s41467-021-21346-6; https://doi.org/10.3791/50951

Gene markers (10):
- CCL19 (C-C motif chemokine ligand 19)
- CH25H (cholesterol 25-hydroxylase)
- CLU (clusterin)
- FN1 (fibronectin 1)
- KRT14 (keratin 14)
- KRT15 (keratin 15)
- KRT19 (keratin 19)
- KRT5 (keratin 5)
- PTGDS (prostaglandin D2 synthase)
- SAA1 (serum amyloid A1)

Protein markers (5):
- CDR2-
- ASCL1+
- CD45-
- EpCAM(hi)
- KRT15+
